GOBP_NEGATIVE_REGULATION_OF_LOW_DENSITY_LIPOPROTEIN_PARTICLE_CLEARANCE
Mus musculus, MSigDB 2026.2.Mm, GO biological process

negative regulation of low-density lipoprotein particle clearance

Exact source: GO:0010989

Members (10):
Abcc8, Apoc3, Csk, Il19, Itgav, Itgb3, Khsrp, Ldlr, Mylip, Pcsk9
